Phenotype: Decreased urine output
Species: Homo sapiens
Database: Human Phenotype Ontology gene annotations
Description: A decreased rate of urine production.
Identifier: HP:0011037
Parent terms: is a Abnormal urine output
Child terms with annotated genes: Anuria (13); Oliguria (18)

Genes with this phenotype in their diseases (1):
- DNM1L (dynamin 1L): encephalopathy, lethal, due to defective mitochondrial peroxisomal fission 1 (OMIM:614388, 1/1)

Further genes annotated to more specific terms (31):
- ACE (angiotensin I converting enzyme)
- AGT (angiotensinogen)
- AGTR1 (angiotensin II receptor type 1)
- APRT (adenine phosphoribosyltransferase)
- C3 (complement C3)
- CAV1 (caveolin 1)
- CCN2 (cellular communication network factor 2)
- CCR6 (C-C motif chemokine receptor 6)
- CD46 (CD46 molecule)
- CFB (complement factor B)
- CFH (complement factor H)
- CFHR1 (complement factor H related 1)
- CFHR3 (complement factor H related 3)
- CFI (complement factor I)
- DZIP1L (DAZ interacting zinc finger protein 1 like)
- HLA-DRB1 (major histocompatibility complex, class II, DR beta 1)
- IRF5 (interferon regulatory factor 5)
- LPIN1 (lipin 1)
- MT-CO1 (mitochondrially encoded cytochrome c oxidase I)
- MT-CO3 (mitochondrially encoded cytochrome c oxidase III)
- MYH11 (myosin heavy chain 11)
- OBSCN (obscurin, cytoskeletal calmodulin and titin-interacting RhoGEF)
- PAX2 (paired box 2)
- PBX1 (PBX homeobox 1)
- PKHD1 (PKHD1 ciliary IPT domain containing fibrocystin/polyductin)
- PLD4 (phospholipase D family member 4)
- REN (renin)
- RYR1 (ryanodine receptor 1)
- SLC22A12 (solute carrier family 22 member 12)
- SLC25A20 (solute carrier family 25 member 20)
- THBD (thrombomodulin)
